Disease: neonatal jaundice
Species: Xenopus tropicalis
Database: Alliance of Genome Resources disease annotations
Description: A pigmentation disease characterized by a high level of bilirubin in the blood, causing a yellowing of the skin and other tissues of a newborn infant.
Identifier: DOID:2383
Synonyms: icterus gravis neonatorum; neonatal icterus; physiological neonatal jaundice; severe jaundice in neonate; severe jaundice in newborn
Parent terms: is a pigmentation disease; is a Neonatal Hyperbilirubinemia
Child terms with annotated genes: Dubin-Johnson syndrome (4)
Evidence codes: IEA electronic annotation

Associated genes (1):
- g6pd (glucose-6-phosphate dehydrogenase): implicated via orthology, IEA based on G6PD (Hsa)

Further genes annotated to more specific terms (4):
- slco1a2 (solute carrier organic anion transporter family member 1A2)
- abcc2 (ATP binding cassette subfamily C member 2)
- rdx (radixin)
- abcc3 (ATP binding cassette subfamily C member 3)
